microRNA set: AL139819.1
Species: Homo sapiens
Database: miEAA, NPInter mature

microRNAs (47):
- hsa-miR-1271-3p
- hsa-miR-129-5p
- hsa-miR-138-2-3p
- hsa-miR-139-3p
- hsa-miR-143-3p
- hsa-miR-146a-3p
- hsa-miR-146b-5p
- hsa-miR-149-3p
- hsa-miR-182-3p
- hsa-miR-186-3p
- hsa-miR-188-3p
- hsa-miR-192-3p
- hsa-miR-193b-3p
- hsa-miR-200b-5p
- hsa-miR-200c-3p
- hsa-miR-202-3p
- hsa-miR-204-3p
- hsa-miR-211-3p
- hsa-miR-215-5p
- hsa-miR-216a-3p
- hsa-miR-22-3p
- hsa-miR-221-3p
- hsa-miR-296-3p
- hsa-miR-3064-3p
- hsa-miR-3129-5p
- hsa-miR-324-3p
- hsa-miR-328-3p
- hsa-miR-331-3p
- hsa-miR-338-3p
- hsa-miR-362-5p
- hsa-miR-365a-3p
- hsa-miR-365b-3p
- hsa-miR-384
- hsa-miR-429
- hsa-miR-4770
- hsa-miR-500b-5p
- hsa-miR-582-3p
- hsa-miR-6088
- hsa-miR-613
- hsa-miR-6504-3p
- hsa-miR-665
- hsa-miR-670-5p
- hsa-miR-6866-3p
- hsa-miR-7-2-3p
- hsa-miR-874-3p
- hsa-miR-9-5p
- hsa-miR-96-5p
